# deubiquitinase activator activity (GO:0035800)

Organism: Homo sapiens
Source: miEAA, GO Annotations indirect mature

microRNAs (98):
- hsa-let-7e-5p
- hsa-let-7f-5p
- hsa-let-7g-5p
- hsa-miR-100-5p
- hsa-miR-10b-5p
- hsa-miR-1233-5p
- hsa-miR-124-3p
- hsa-miR-1273h-5p
- hsa-miR-1277-5p
- hsa-miR-1296-5p
- hsa-miR-1301-3p
- hsa-miR-149-3p
- hsa-miR-18a-5p
- hsa-miR-18b-5p
- hsa-miR-190a-3p
- hsa-miR-196a-5p
- hsa-miR-222-3p
- hsa-miR-25-3p
- hsa-miR-26b-5p
- hsa-miR-296-3p
- hsa-miR-30a-5p
- hsa-miR-30b-3p
- hsa-miR-30b-5p
- hsa-miR-30c-5p
- hsa-miR-30d-5p
- hsa-miR-30e-5p
- hsa-miR-3125
- hsa-miR-3163
- hsa-miR-3185
- hsa-miR-3189-5p
- hsa-miR-32-5p
- hsa-miR-329-3p
- hsa-miR-361-3p
- hsa-miR-361-5p
- hsa-miR-362-3p
- hsa-miR-363-3p
- hsa-miR-367-3p
- hsa-miR-3689a-3p
- hsa-miR-3689b-3p
- hsa-miR-3689c
- hsa-miR-3689d
- hsa-miR-3714
- hsa-miR-377-5p
- hsa-miR-378a-5p
- hsa-miR-383-5p
- hsa-miR-3910
- hsa-miR-3916
- hsa-miR-3941
- hsa-miR-4323
- hsa-miR-4433a-3p
- hsa-miR-4468
- hsa-miR-455-3p
- hsa-miR-4640-5p
- hsa-miR-4726-5p
- hsa-miR-4728-5p
- hsa-miR-4735-3p
- hsa-miR-4756-3p
- hsa-miR-4768-3p
- hsa-miR-4772-5p
- hsa-miR-4789-3p
- hsa-miR-4789-5p
- hsa-miR-500a-3p
- hsa-miR-5011-5p
- hsa-miR-506-3p
- hsa-miR-5186
- hsa-miR-548ao-5p
- hsa-miR-548ax
- hsa-miR-548c-3p
- hsa-miR-5585-5p
- hsa-miR-5586-3p
- hsa-miR-5692b
- hsa-miR-5692c
- hsa-miR-603
- hsa-miR-6083
- hsa-miR-6086
- hsa-miR-6134
- hsa-miR-6499-3p
- hsa-miR-6516-5p
- hsa-miR-665
- hsa-miR-6778-5p
- hsa-miR-6779-5p
- hsa-miR-6780a-5p
- hsa-miR-6785-5p
- hsa-miR-6799-5p
- hsa-miR-6840-3p
- hsa-miR-6851-5p
- hsa-miR-6856-3p
- hsa-miR-6859-5p
- hsa-miR-6880-5p
- hsa-miR-6883-5p
- hsa-miR-7106-5p
- hsa-miR-759
- hsa-miR-7847-3p
- hsa-miR-8485
- hsa-miR-92a-3p
- hsa-miR-92b-3p
- hsa-miR-935
- hsa-miR-99b-5p
